Organism: Rattus norvegicus (genes given as human orthologs)
Source: Harmonizome dataset MoTrPAC Rat Endurance Exercise Training (part 1 of 2)
Set type: tissue sample
Association: gene-tissue sample association by differential expression of gene across tissue samples
Measurement: gene expression by RNA-seq

High expression (4015):
TIPARP CDHR5 TM6SF2 CD14 FZD4 PI16 GAA ARHGAP29 CBLN2 PLA2G7 ME3 FXYD1 PCDH18 FABP5 APOE IMPA2 SLC40A1 OLFML1 OSCAR MMD2 ATP2A2 ADAM15 SLC38A10 SIX1 CHKB
PPM1L SHARPIN CYCS ETFBKMT FAM151A MAP1LC3A SLC24A3 MECOM SLC26A10P GFOD1 POPDC2 MYORG COL14A1 ADCY6 CHPT1 CAVIN2 YBX2 PDHB PRAG1 MTCO2P12 CCDC181 TGM2 EHD2 PKHD1L1 TRHDE
RPRML ADAMTS12 EEPD1 INAFM1 ADAMTS4 MECR ENPEP ABHD1 CDC25A MPC1 ROGDI ACAA2 CAV2 PHLDA3 LAMA4 ACSF2 SORBS1 ACADM TSPAN12 RARRES2 PHGDH GPAM HADHA ALDH5A1 CS
ESRRG CLIC5 USP22 HADHB BICD2 LDHA XPNPEP2 FAHD1 VLDLR UCP3 DHRS9 HEY2 GRAMD1A CAVIN1 UBE2D3 FITM2 CEBPG PDYN MMP14 WNT11 HSDL2 SLC22A3 PDHA1 FAM177A1 RETSAT
DLAT SCD5 ADARB1 VTN ACACA ACADVL COL4A4 VGF AIG1 ELOVL6 LETMD1 PSAT1 MREG HEG1 CALD1 FANCA FAM241A COX7B GDF10 PEX11A CNTN1 PDGFB ANXA4 PTGER3 SLC25A19
CD34 SMOC1 TANGO2 MGLL RNF144A TRPC1 SLC4A4 EBF1 ACADL SLC25A20 HSD11B2 HSP90AA1 SUCLA2 SLC7A6 ETFB GPAT4 PLAAT3 PIEZO1 ETFA ARL5B PFKFB3 ATP5MG RAP1GAP COL4A2 IDH3A
BOC EIF4E3 ABCA3 VIM FNIP2 PPL RXRG NDUFB6 SMARCA1 GPLD1 UQCRB FASN CORO6 ASNS ACAT1 ACOT11 GPC3 SLC41A2 DYNLT3 CGREF1 LMOD1 RSPO1 SLC39A8 HK2 ASPA
TLCD3B SULT1A1 ACSS3 FRY OASL ME1 RGS2 ENPP2 PDE4D ACO1 UQCRQ ITPRID2 ENC1 SLC16A11 NOS3 SLC43A1 ASPNAT ADORA1 GYS1 SH3KBP1 GNAS NABP1 SUCLG1 SORT1 ITGA6
TDRD9 CLCN4 NDUFAB1 SLC68A1 G0S2 COX8BP OLFML2B GRN PMEPA1 DPAGT1 SLC2A4 ECI1 CEP85L COX5A NAA15 ABHD15 CHCHD3 MAP2 NAMPT SIK2 PDK4 GPD1 TRIM16 COX6B1 LDHB
COL5A3 ACOT8 GCK PLIN5 MTA3 HAMP NDUFV1 CDH5 EPHX2 DAGLA RASL12 USP14 ITPR1 CHP2 ACACB DPT TMEM35A HEXA CPT1B TSLIG3C FXYD7 SLC25A35 ACO2 KCNB1 GSTA4
CIB2 EBF2 PRR15 MARCHF5 PXMP2 COX6C TBX18 PROM1 COPS2 TMEM150C UQCRH FXYD6 ANXA2 GPD2 PNPLA3 JAG1 PREX2 KLHDC7A TMEM140 ARHGEF37 CHP1 BCHE NDUFB3 SVEP1 ZFHX2
FNDC5 HOXA4 PHOSPHO1 F11R NDUFB8 DUSP4 CEBPA PDE3B AOX1 ATF5 FAM13A NDUFB7 MTCH2 FNDC1 MYLK APMAP IVNS1ABP RGMA FGF1 TSPO TMEM79 CYP4B1 AKT2 CSAD PODXL
USHBP1 MAPRE3 HID1 RAB11FIP5 XRCC6 GBE1 ACAD11 HOXA5 COL4A1 ART3 SGPL1 UBE2V2 PON1 LGALS1 RNF125 PDK1 CD81 ATP1A2 ANGPT4 FMC1 TCF15 CRLF1 CIDEA RBM39 YBX1
SLC22A23 CAV1 ADSS1 PCSK6 COX4I1 S100A11 IGFBP6 LILRB3 LIMS2 SOX6 TSPAN17 AOX3P FMOD DDR2 TSHR IDH2 SPARCL1 ACSS1 UQCRFS1 GLUL PRRG4 ACOX1 AKR1E2 ABCD2 LPIN1
TMEM47 C4B DNM3 C1QTNF9 PLXNB2 NR1H3 PERM1 COX8A CAPN5 CFD CYP27A1 ADORA2A THBD COXFA4 TMEM120B PPARGC1B HSD17B4 FH ADTRP PM20D2 TJP1 ACSL1 UQCRC1 SULF1 GNB2
PEX6 SCPEP1 PPP2R5A PRR32 TTC7B ATP5MF ITPR2 PLIN4 PIM3 CAT CFH ECI2 COX5B PICALM CCDC80 BNIP3 ATP8A1 CLIC2 TOB2 SLC36A2 CNTNAP1 MAPKAPK3 SLC1A5 CALR3 TP53I13
NOCT POLR2D GYPC ECHDC1 BCL6 CAMSAP3 LRCH4 CNP MDH2 ACSS2 UGP2 CDH23 PRXL2B CISD1 NCKAP5L TTPA SGCA EHHADH ATP5ME SFRP1 ETFDH ESRRA ATP10D SPRN SRCIN1
PRKAG2 DGAT2 IDH3B F2RL1 PLET1 LGR6 SGCB C1QTNF1 CDO1 NDUFS8 FGGY DDHD1 CRLS1 PLS3 PCOLCE2 ACLY EFS CD300E ARL6IP5 DHCR24 NOMO1 PPP1CB GPRIN3 HSD17B12 IGFBP5
ABLIM3 GSTT2 MAOB CHMP1A TGFBR3 PDK2 PDP2 HMGCS2 PYGL IL17RE F13A1 SLAMF6 PLLP PAPSS2 NDUFV2 AP1G2 CD93 AGT MEOX2 L2HGDH SLC25A42 BMPER HAPLN4 RCBTB1 TRIM7
CYC1 FCGR3A PLA2G15 CLEC3B ITGA7 SDHD ENO1 PDE3A YIPF2 ANGPTL8 FERMT2 ADRB1 RB1 ACVR1C KGD4 FAM20A CILK1 EGLN1 GPBP1 STK39 TRARG1 TSKU PLXND1 PCCA SCARA5
CLYBL TIMM21 NDUFA3 PPP1R3C CD19 TMCO6 ECH1 P2RY1 NDUFS3 FN1 ATP5F1E GRIFIN HOXC8 AOC3 ADHFE1 UBAC1 HOXA3 ATP5PO NDUFB5 CXCL13 COX10 GAS6 ACSM5 NDUFS7 ZFR
TMEM86A TPI1 KCNJ8 LAMB3 ISCA1 FNTA NDUFB9 CYB5R3 NDUFS1 CALHM5 FAM149A APOO CAMKK1 BCKDHB FAM107A ADAMTS5 HYCC2 RASD1 MDH1 PDCD6IP PSMC6 COL12A1 FABP4 UQCRC2 DNAH1
SCUBE1 ENPP1 TIMM17A RYK TCF7L1 PHF5A PTPRM UQCR11 PIK3C2B ANKH NDRG2 AACS FAM162A PKN2 RASSF9 GLYCTK PFKFB1 ENTPD4 SOX5 IDH3G NDUFA9 GPNMB NOTCH3 ATP1B3 MAGEL2
THRB MYLIP NEU2 ATP5F1B SLC25A5 ANGPTL1 LCP1 MYOM2 NDUFB2 TXNDC9 SH2B2 CYP2E1 DAPK1 MPO LIPE MTARC1 CASP12 NDUFC2 FABP3 SLC1A3 CBFA2T3 CUL3 MMRN2 WLS DMP1
ALDH6A1 SLC16A2 HRH3 ZCCHC24 AGMO SYN2 METAP2 TMEM179 ARHGAP5 TUG1 PLCD1 VSTM2L SHANK3 SOX7 TMOD1 INKA2 MAP6D1 FBLN2 PHLPP1 KCNJ11 UBE2A HSPA12B PPP1R15B SLC2A13 ADAMTS9
DCPS SSR3 CASK MICU1 SNRK THRSP API5 ROR1 PTDSS2 MPC2 ABCD4 PELI1 ACKR5 SAMM50 SH2D2A KRT7 NPR3 TRIM67 TUBA8 VOPP1 PTPRD ACY3 TRAFD1 LRIG1 ABCE1
APBB1 AQP1 PPARGC1A KCNN2 MSLN INSIG1 ALDH1A3 CDKN2B ACADS PARM1 COQ8A RGS5 RIN2 NAA50 CHI3L1 ABCB9 RNASET2 SEMA3G PALM2AKAP2 HOXC9 TIE1 DECR2 HACD2 CARHSP1 PLD2
AKT1 CENPV OGN CYS1 SYNGR2 CD5 LRPPRC PPARA HMCN1 TIMP2 COQ10A LAMA2 CUBN PTGR2 LGALS12 EMP1 BAIAP3 FIBIN LGALS3BP ATP5PD CACNA1H NUDT8 RAMP2 GSN KLHL24
ANKRD9 TNFRSF1B NTRK3 MAN1A1 CLPX LPCAT2 PHF1 SLC16A1 DHRS11 SYNPO2 ALPK2 PRKAR2B PFKM GAREM2 BPNT1 DDO JAM2 GJC1 DGAT1 ACOT9 COX7C CADM3 CIDEC ANXA1 PRUNE2
IRAK3 CALU IL21R ADRB3 MFAP4 GSDMD MRAP COA5 LARP1B AGL HCAR2 SH3BGRL MYOC ARSB PANK1 ABHD5 CCL21 UNC45A DECR1 IL16 DCUN1D1 NDUFA6 GRB10 METTL3 LRP6
GASK1B MYO19 HIGD1A AGAP2 CILP2 JAK2 SOX17 CLDN5 CD302 SERPINA11 DCUN1D3 LUM CYYR1 ZNFX1 AMOTL1 STEAP4 MST1 MYO16 SLC38A3 SRL DPEP1 GFPT2 PLIN1 LYRM7 POSTN
PTPRT SDC3 MFN2 SRPX SLC38A2 NAALAD2 APPBP2 JMJD7 AQP7 SLC19A1 ROCK1 COX6A1 NR0B1 MPPED2 LRIG3 PRCP EIF2S2 NUPR1 CDH11 SHC1 SELL TRIM14 POU2AF1 GRTP1 F2R
CNST NDUFV3 ANXA6 GPR146 CAPN10 VGLL4 SLC16A7 SMOC2 HCAR1 NRG4 MYH11 FGD5 ACYP1 CDKN1A RETN HMGCL TMEM38B CRIP2 COL6A1 TDRP APOOL CRTAC1 MAN2B1 SNX11 NF2
LTB SDHC BANK1 TC2N PPP1R36 ACER3 JAG2 PCK1 PFKL ATP5F1A INMT GPIHBP1 ANXA7 MKNK2 GNG11 GPX8 DLD LRIF1 SEPTIN7 ADIPOQ SH3PXD2A FFAR4 AGPAT2 CDKN2C NDN
CD27 LRG1 SLPI HECTD4 NFATC4 ACP5 MTFP1 AEBP1 IGFBP4 ADAMTSL3 KLF4 ATOSA ABCB11 EPHB6 SSTR3 NIT1 KCNT1 ADRA1D CSF2RB RPE SDHB HOGA1 ZBTB10 PLEKHF1 PPIF
SLC11A1 ANKRD6 DLST ANKEF1 MCEE RAB38 NDUFA2 PPP2R2C UPK1B HELB NFIA LIG1 OCRL ASH2L ALDOA HR LPIN2 NDUFB10 RBP7 GABBR1 SLC27A3 CAMK2D ALDOB STON1 TMTC4
SLC6A13 DENND2C MMD PRRT1 PROM2 PRELP EYA2 PAQR8 GID4 LTBP4 AK2 PCYOX1 CR2 LPAR6 ECEL1 IFIT3 CXCL12 TLR3 HIPK2 FCGR2B VNN1 IGFBP7 HAGH CD22 PCBP3
DSTN FAM3A FLCN UMODL1 PPARG RAB3IP RSAD2 HSPA4L TUBGCP2 SORBS2 P2RX1 KRT17 EPB41L2 NDUFS4 HCCS S1PR3 GCGR UBE4B LYVE1 BAALC DBT IGF2 LOXL2 ATP5F1D PRDX5
BBS4 CTPS1 SLFN13 ADRB2 LEP RAB3GAP2 GYS2 TCEAL1 UBASH3B TLE2 DUSP5 PCYT1A PTGFRN STIP1 AFAP1L1 GCHFR NEDD9 TMEM178A CD300LG RNF128 GPR88 ALDH3B1 FOXP2 CD79B SLC46A3
RASGRP2 CDH13 ST6GALNAC3 RAB18 SH3GLB1 MRPL4 NDUFS2 DOT1L JPH3 LMAN2L VEGFB C1R MCUR1 SSTR2 PTGR3 MBD4 COL11A2 ENPP5 C7 CUL2 MYOF IGHM MRPL19 TUBB3 MIMS1
RRAGC COL3A1 ATP5F1C MAP3K7CL FAM89A ELN APLNR AJUBA SNX33 ACOT4 PRDM8 MRPL12 DNAJB4 ERBIN CCR7 SERPINF1 AGTR1 MCF2L IRF4 TRMT112 DUOX1 FCMR ACSL5 PPP2R1B NOD1
ADGRL4 CERK DHX9 COL15A1 SCD ITK RASIP1 BTNL9 TEX264 IGF1 VWA5A HLX NUDT15 SFXN5 SMO MMP2 ARAF SEMA3C TOE1 ORMDL3 COL1A1 SLC27A2 M6PR TOMM70 ARHGAP24
ADAMTS14 TNFRSF14 PIK3R2 SIGLEC10 PRRG1 ATRNL1 PNKP PGAP2 DPYD NKAIN4 CELF2 ISG15 ARL8B ANO1 CPXM2 ACY1 ITPK1 SLC29A1 ATP9B ATP13A1 VILL PLAGL1 GGTA1 SLC4A1 PDSS1
GIMAP7 HNF4G MS4A2 DENND5A RBPMS2 IFFO1 FGFR1 TMED5 EIF4EBP2 AFG3L2 NDUFA13 TIMM50 PLCE1 REEP3 EFNA5 S100B ARHGEF6 HERC4 TMEM158 BRD7 SPIB MACROH2A1 SYPL1 KHSRP PREPL
PLTP LMO7 CARD10 PTPN22 DGCR6 TBKBP1 TRPV2 YPEL3 CTSD UNC5D HACD3 ADAM19 GADD45A IL33 CMA1 RMDN1 APBA1 PTPDC1 COQ7 APOL2 MIF4GD FBN1 GRIA4 GLI2 ATP5PB
DNASE1L3 ZFP91 TSN SDF4 NUDT12 LONP2 LRP4 SLC25A16 PPM1K SLC30A3 MRC2 FYCO1 SEC31B RIMKLB CBS INPP1 COL6A2 ANKRD44 SYAP1 ZNF423 NIBAN1 THPO STAT2 COL16A1 RIC3
KIF1C TSPAN8 GRK5 TMEM151A LACTB2 MYCT1 CRTC1 SLC25A22 SLIT2 EMP3 PTH1R NOL6 SIX4 CRYBB1 SYNCRIP MRS2 MKNK1 USP45 PALD1 NDUFAF4 NUDT7 SLC25A11 TMEM216 MEGF8 CDON
NUMA1 PTP4A3 RASAL3 RNPEP RIMS2 CD3E CPT1A ANKRD40 GPR83 SQSTM1 ADAMTS3 C1GALT1 PTPN14 AGPAT3 KCNC2 PAM NDUFB4 NELL2 SNCG CIRBP CHDH SLC5A7 BTLA CCDC9 CCDC88C
FSTL1 WFDC1 ITM2A TPPP SIRT2 STOML1 MOB1B NUDCD1 FNBP1L DLG1 NHLRC3 DBP SLC45A4 ACTA2 RASSF10 IFI35 BNC2 FGFRL1 MX1 SATB1 BRAP GLTP FCRLA ANO2 STARD5
GSTZ1 SLMAP SORCS2 PADI2 ESRRB FKBP3 ME2 NCKIPSD GLCCI1 NR0B2 ANTXR1 CNDP2 PZP TMEM252 SLC24A4 FAM221A FSD1 PABPC4 OTOP1 PNPO PFDN6 PSMB8 B4GALNT1 CYP26B1 PBX4
ASPG VPS11 NUB1 CDC27 EHD1 ATXN7L2 MAGED1 TFRC IRF3 CITED1 MSH2 COG2 PDE4A UBR5 CSDE1 CLSTN3 ACOT13 SRMS ADGRA3 PPP1R14B BMPR2 RNH1 CCDC107 JCHAIN CRAT
TARS3 BCAN ACAD10 FNDC3A CHAD ANKRD10 PRKD1 PDGFRA MME PPP1R1A THSD7B AMOTL2 PTPN4 ZFAND6 UBE2D2 ADAM33 S1PR4 ACOX3 NXPE1 SWI5 CHST13 TMCC3 PLOD2 MAP7D3 STPG1
FEM1C SPATS2L ACADSB OS9 ERCC3 PDGFRL NR1I4 RAI2 LRRC3B USP53 SF3B2 P2RX5 UST COX17 TAF13 HPSE CD3G RBM47 GSTT1 CRISPLD2 AK4 TMEM132E REC8 SFRP4 THRA
PIK3C2A NKX3-1 RALBP1 MMP28 PRODH AMOT ADGRL1 MTARC2 TLK2 ZFPM2 GIPC3 SREBF1 PYROXD2 HSD17B11 RNF213 IGSF11 PNPLA7 PLA2G12A ORC3 ECSIT NECTIN2 USP15 ZMPSTE24 ATP8B1 LMO2
LIMD1 ECE1 ABHD2 STOM ACVR1B IMMT LRRN4CL TIMP4 ZC3H10 SULT2B1 PLBD2 DACT2 EIF3J APLP2 DHX34 JADE2 ITGB7 FBLN1 CBX7 HMGN3 AHNAK ALB SGSM3 CDKN1B FST
ITGBL1 CD72 LRATD1 GPANK1 GLG1 GRIA3 LPAR1 IL22RA2 ATF7 DDAH1 LOXL3 EIF2S1 TMEM109 ARRDC1 FOXN2 INHA CASP3 SLC25A4 EGLN3 KLF15 IFI44 SPAG4 TOP1 PLPPR2 DENND1A
FHIP2B TSLIG1 EVI5 CTC1 ESAM GALNT2 SNRNP70 NELL1 MAP4K1 NDUFA11 SLC39A4 CNOT6L ACOT2 GREB1 FLT1 RHOH MICAL3 MTMR10 ENDOG TCHP TSPAN18 ZDHHC12 SERPINA1 PSD SLC25A3
NECTIN1 MTMR6 FHOD3 PFKP NHERF4 TP53INP2 RPLP2 GLB1 CP CYTIP GPX1 ATP5MK CD164 MARCHF2 RXRA SBNO2 FICD PRICKLE4 RERE LGALS3 NBAS PLXNB1 STBD1 CLMP ALDH9A1
GHR RMND5B NTRK2 TCF7 RGS7 PHKG1 MKRN2 NMT2 BEX3 LAX1 NDUFB11 GUF1 SLC25A33 CUL5 MYOM1 RAB3IL1 WDR91 TCP1 KLHDC2 MAN2B2 ANKRD50 TEAD4 PQBP1 PTPRCAP PRDM16
CCN2 GPX3 CFLAR OXNAD1 ZC3H12D COMMD9 SYNPO RABAC1 BICC1 NID2 FBXO32 TECPR1 P4HB SEPTIN6 ZBTB4 DIPK2A NAPRT PKM USP13 GLS TMEFF1 GPRC5B PRMT5 GVINP1 HES6
ERCC5 OPHN1 RBSN PRKAA1 NMUR1 SEL1L3 P4HA1 HOXC6 TCEA1 TK1 PLPP1 MAP1B FMO2 ILF3 SEMA5A LRRC49 MPZL2 KLHDC8A CAPZA2 TBC1D1 EPB41L1 RGS9BP PPP1R3B CYTH1 CNNM2
BORCS6 SRSF5 CCDC50 EPRS1 TAPBP LARP6 GALE CHRDL1 TMPRSS11D STIM1 CD3D ETS1 HDDC3 MRPS2 SLC27A1 NTN1 GBP6 SPARC KIF26A TARS1 PROCR PXDN FZD6 ECPAS NPNT
RTL6 TNFRSF9 OPA1 ACVR2A SOBP CCDC22 DDR1 HPCAL1 YWHAG VDAC2 SPART MYCN PRELID3B TMEM150A HMOX1 CAPN9 KLC4 SELENOP PRSS23 ACAP1 TMX1 DBNL PDLIM2 VPS72 GMDS
IKZF1 SH2D1B OSGEP TMEM126A RYR3 UCP1 CAMTA2 MYH1 UBASH3A REEP6 KLF5 TRPM4 RTN4IP1 RPH3AL TMED3 LPO ABCC5 GNA14 CIITA CMTM6 ATP6V0D1 TLE3 BMAL2 MED12L RTN3
L3MBTL2 HCRTR1 GLI1 SYNJ2 VWA8 HCRTR2 TXNRD3 PSAP KCMF1 MYO1G FAM219B GALNT7 TMEM64 RANBP9 ALDH1A2 FERMT3 HPGDS NDUFS5 FFAR2 MLYCD ZNF106 PLEKHH3 FREM1 PSMD2 RASA4
GPR137B RBM17 MRE11 TTC38 ZFYVE1 DPY19L3 SMARCD3 MYC TULP4 CDH1 DSG2 TTI1 CMPK1 MTMR14 PEF1 CXCL9 PPCS PPP3CB SLC23A2 TCAF1 LONRF1 HOXB5 DAZAP2 TUBB6 RAD9A
EOGT CNN3 HSPA2 DUSP10 GLUD1 DHRS4 SFXN3 STEAP2 SFT2D2 AKAP1 KL NPDC1 PARP14 CLIC1 TRAF3IP3 MCU ACSL4 QPCTL GMPR POMGNT1 WDR93 CST3 RORB PARP10 SLC4A2
KIFC2 ADGRG2 ST3GAL3 DNM2 CATSPERD AGPAT4 PRDX3 TRADD HSPA8 OXCT1 FGL2 SLC25A51 MITF CCN3 FDXR MMRN1 GPC1 MRPS5 CTSE TAP1 VWF CFB GPI PGRMC1 KCNF1
EEF2K TMED7 BLVRB CNGB1 NEB CIZ1 LUC7L2 NRSN1 SERPINI1 AHCYL1 TSC22D3 RFTN1 EIF2AK2 MFAP5 PTP4A2 PRSS12 ITGB4 FOXC1 CLOCK ATP6V0E1 DOCK9 SDHAF2 HSPA9 LAMC1 NID1
TMEM171 LYRM4 MCMBP KDELR1 MCTS1 COL5A2 IL10RB POLQ MFSD11 HOMER2 DAB2 ANGPTL4 MYOM3 SYNJ2BP MRPS28 PSD4 NPY NDUFA8 HACL1 TSPAN14 PTGES3 IKZF3 GPR174 UBQLN2 HIPK3
CPA3 VEGFC SORBS3 YARS1 TM9SF3 RAP1GDS1 PGM1 NR2F2 SLC28A2 CCDC3 ZC3H15 RNF168 TMEM182 FILIP1 TRIT1 ARMC7 IGSF9B CTNND1 KITLG FAM187B NAV1 ANKMY1 KRT79 IL1RAP SAMD11
SF3B5 MIGA2 EGLN2 ARHGEF18 GPR55 ADH6 LZTS2 SLC16A14 IFIT2 P2RY10 PPIL2 BBS10 FUCA2 FUCA1 LRRC55 SH3BGRL3 ALOXE3 TEDC1 CIB1 BEAN1 FBXO11 YAF2 MORF4L2 MMGT1 TRAK1
TTC39C DHCR7 BOLA3 IFITM3 ACKR4 VSIG10 ABTB2 LCK SLC44A1 RHOBTB3 MRPL48 TRIM59 ZFAND5 INPP4B PAQR9 THYN1 PPM1A BOLA1 COLEC12 GALNT1 ERC1 MTHFD1 SMPDL3A MAP3K20 IGFBP3
GLIS2 MEGF11 TMEM33 LTBP2 UBD AKAP8L MSMO1 CPT2 MCOLN2 TMED4 RTF1 DTNA TRPV4 CAD ARHGAP32 CPXM1 KPNA4 ZNF461 NLRC3 AHR STK17B OGFRL1 ALDH8A1 SPHK1 ANKRD13C
RC3H1 ORC4 NKIRAS2 ATP1A3 SSBP4 HVCN1 LURAP1 ETFRF1 DGKQ HDHD5 APOB H2AJ CXCR4 PLXNC1 EIF1AX HOXB7 SLC19A2 FGF16 SLC25A46 CLDN1 LRRC45 PGM5 CANT1 INPP5J CCND2
RRBP1 RERG RIC8A KCNA5 RNASE2 OSBPL1A HHIP PEX1 RCL1 DHX29 ARL5C NMU CD180 FHL1 HIBCH CACYBP LVRN DYNLT1 SIGLEC1 PKIA XBP1 PAIP1 CNPY3 ISLR MMUT
PSMC4 IL1RN CCT3 PSG1 SASH3 RABEP2 LOXL4 FCHO1 GPC6 CALM2 TBATA ABCA1 SUN2 CD247 SLC66A3 TTC7A ESR1 LIPG TCF23 COQ9 CPLX2 CAPN8 GSTP1 SLC6A19 FUT8
CYP11A1 FZD2 SUSD5 CGNL1 RAB15 HTRA2 EMC4 SCP2 BGN LPGAT1 NTAN1 ESRP1 PDGFRB ARIH1 PLAAT1 PTPN7 CNIH4 PCSK2 SLC71A1 PLAC9 SREBF2 GSR CIT TPMT STX3
SLC6A2 TMEM120A CSPG4 C12orf57 VSNL1 EVPL ETHE1 EIF4G2 FAM53B P3H1 KCTD5 GPR108 CAPN2 ARF4 HIC1 NT5C2 TCF7L2 LAMP1 MSRB3 UBB UCP2 CHODL CERS6 STAT4 RDH11
EVI2A IRF9 BST2 TUBB4B MAPT HSH2D CD6 STRADA DCAF12L1 DCLK1 ARID5B ASAH1 CROT AP2M1 FAM163A BSN ZSCAN26 EMC6 PDE4C KANK1 POC1B NAP1L1 OPLAH MED9 TPP2
APEX1 HEYL CMPK2 CEP89 MCOLN3 SHD CSRP2 POLR2K MC2R CCDC170 NRTN LTBR MEIS1 AP1S1 KIF3C FOXD2 ANXA5 STK16 KCNN4 MRPS15 HRCT1 PHLDB1 MX2 UBAP2L RYBP

Set: t60-adrenal_consensus
